# GNF-PF-3832

Organism: Homo sapiens
Source: DGIdb

Targets (5):
- AGTR1 (angiotensin II receptor type 1): DTC
- GLP1R (glucagon like peptide 1 receptor): DTC
- KCNH2 (potassium voltage-gated channel subfamily H member 2): DTC
- PKM (pyruvate kinase M1/2): DTC
- TP53 (tumor protein p53): DTC
